Organism: Homo sapiens
Source: Harmonizome dataset Pathway Commons Protein-Protein Interactions
Set type: interacting protein
Association: protein-protein associations from low-throughput or high-throughput protein-protein interaction data
Measurement: association by data aggregation

Genes (20):
- BHLHE40 (basic helix-loop-helix family member e40)
- CSNK2B (casein kinase 2 beta)
- EIF3I (eukaryotic translation initiation factor 3 subunit I)
- MAP6 (microtubule associated protein 6)
- NCOA1 (nuclear receptor coactivator 1)
- NCOA6 (nuclear receptor coactivator 6)
- NME1 (NME/NM23 nucleoside diphosphate kinase 1)
- NME2 (NME/NM23 nucleoside diphosphate kinase 2)
- NPPA (natriuretic peptide A)
- NRIP1 (nuclear receptor interacting protein 1)
- NRIP2 (nuclear receptor interacting protein 2)
- NSD1 (nuclear receptor binding SET domain protein 1)
- PNRC1 (proline rich nuclear receptor coactivator 1)
- PNRC2 (proline rich nuclear receptor coactivator 2)
- PSMC4 (proteasome 26S subunit, ATPase 4)
- PSMC5 (proteasome 26S subunit, ATPase 5)
- RORC (RAR related orphan receptor C)
- SRC (SRC proto-oncogene, non-receptor tyrosine kinase)
- TNNI2 (troponin I2, fast skeletal type)
- UBE2I (ubiquitin conjugating enzyme E2 I)

Set: RORB
RAR-related orphan receptor B. The protein encoded by this gene is a member of the NR1 subfamily of nuclear hormone receptors. It is a DNA-binding protein that can bind as a monomer or as a homodimer to hormone response elements upstream of several genes to enhance the expression of those genes. The encoded protein has been shown to interact with NM23-2, a nucleoside diphosphate kinase involved in organogenesis and differentiation, and to help regulate the expression of some genes involved in circadian rhythm. [provided by RefSeq, Feb 2014] (NCBI Entrez Gene Database, 6096)
Link: http://www.ncbi.nlm.nih.gov/gene/6096
